Organism: Drosophila melanogaster
Source: Gene Ontology annotations
Aspect: cellular component
Evidence codes: IBA biological aspect of ancestor

Genes annotated directly: part of, IBA (4):
- Trf4-2 (Topoisomerase related function 4-2)
- Mtr4 (Mtr4 helicase)
- Zcchc7 (Zinc finger CCHC-type containing 7)
- Trf4-1 (Topoisomerase related function 4-1)

GO term: TRAMP complex
A multiprotein complex having distributive polyadenylation activity of a variety of RNA substrates including hypomodified and incorrectly folded tRNAs, pre-snRNAs, pre-snoRNAs, incorrectly spliced or processed pre-mRNAs, cryptic unstable transcripts (CUTs), pre-rRNAs and rRNA fragments released as part of rRNA processing. In S. cerevisiae, the complex consists of either Pap2 (also known as Trf4) or Trf5, Air1 or Air2, and Mtr4, and is involved in RNA 3'-end processing and in RNA surveillance and quality control.
Identifier: GO:0031499
Parent terms: is a nuclear protein-containing complex
